Organism: Candida tropicalis MYA-3404
Source: Gene Ontology annotations
Aspect: biological process
Evidence codes: IEA electronic annotation

Genes annotated directly: acts upstream of or within, IEA (15):
CTRG_01783 ENO1 MET6 ADH1 TPI1 CDC19 TDH3 CTRG_02113 PGK1 ACO1 ECE1 FBA1 SSB1 HSP70 MP65

Further genes annotated to more specific terms (21):
ARP2 CAP1 CPH1 CTRG_01132 CTRG_02903 CTRG_04738 CUP2 CYR1 GPR1 NCE103 NMD5 PHO84 PRA1 RCA1 RIM101 SAP9 SCH9 SIR2 SSD1 SSK1 VPS11

GO term: symbiont-mediated perturbation of host immune response
A process in which a symbiont alters or subverts the immune response of the host organism; the immune response is any immune system process that functions in the calibrated response of an organism to a potential internal or invasive threat. The host is defined as the larger of the organisms involved in a symbiotic interaction.
Identifier: GO:0052553
Synonyms: modulation by symbiont of host immune response; perturbation of host immune response
Parent terms: is a symbiont-mediated perturbation of host defense response
Child terms with annotated genes: symbiont-mediated evasion of host immune response (11); symbiont-mediated perturbation of host T-cell mediated immune response (2); symbiont-mediated perturbation of host innate immune response (8); symbiont-mediated suppression of host immune response (3)
